Disease: Herlitz Disease
Species: Homo sapiens
Database: DisGeNET, curated associations
UMLS: C0079683
Class: Disease or Syndrome

Associated genes (4):
- LAMB3 (laminin subunit beta 3): score 0.92; CTD, GENOMICS_ENGLAND, UNIPROT; 2 papers
- LAMC2 (laminin subunit gamma 2): score 0.81; CTD, GENOMICS_ENGLAND; 3 papers
- LAMA3 (laminin subunit alpha 3): score 0.61; CTD, GENOMICS_ENGLAND; 4 papers
- ITGB4 (integrin subunit beta 4): score 0.31; CTD; 1 papers
